endothelial cell morphogenesis
Homo sapiens, Gene Ontology annotations

The change in form (cell shape and size) that occurs during the differentiation of an endothelial cell.

Identifier: GO:0001886
Parent terms: is a epithelial cell morphogenesis; part of endothelial cell development
Aspect: biological process
Evidence codes: IBA biological aspect of ancestor; IDA direct assay; IEA electronic annotation; ISS sequence or structural similarity

Genes annotated directly (6):
- AMOTL2 (angiomotin like 2): involved in, ISS; IEA
- CDH5 (cadherin 5): involved in, ISS; IEA
- COL18A1 (collagen type XVIII alpha 1 chain): involved in, IBA
- MAGI1 (membrane associated guanylate kinase, WW and PDZ domain containing 1): involved in, ISS
- MET (MET proto-oncogene, receptor tyrosine kinase): involved in, IDA PMID:14500721
- STC1 (stanniocalcin 1): involved in, IDA PMID:14500721
